Organism: Homo sapiens
Source: Enrichr library Rummagene signatures
Set type: gene sets mined from supplementary tables of open-access papers
Resource: https://rummagene.com/

Labelled up (258):
AFDN PRRG4 IFITM1 CDK14 RAB6B GCH1 BOLA2 STOM SENP7 HERC6 HSBP1L1 PLPP4 APOL2 H3C13 DDIT3 UTY H2AC7 HLA-DRB3 FAM133A BMPR2 TRIM10 CDK19 STRIP2 ACHE ABCA5
NFIC TUBA1A H1-10 DGKA COL15A1 AQP1 CAPRIN2 NEURL1B PTMS ALDH1A1 VPS13B CDYL2 ZNF23 IFI27 FHL2 PGAP4 FKBP1B RHD SSBP3 BCAM H2AC4 FSD1L GCNT2 OSBPL2 APOL4
THRB CBX4 AASS NFIA SGPP1 IQSEC1 H2AC8 SNTB1 MXD3 HDGFL3 IRF9 APOL3 SMIM5 ADGRG1 FCER1A H3C14 DSG2 ENG SERINC5 PPP2R5B H3C15 GRINA MAP3K5 CCDC15 BOLA2B
GDPD5 NFIX ENDOD1 FOXO3 DNAJA4 SUCO KAT2B ESR2 WNK1 B3GALNT1 TMCC2 KIF21A GTSF1 HBB TRAK2 SLC22A16 LYSMD2 CSGALNACT2 SRGAP2 HOOK1 ST6GALNAC4 CD44 CR1L RFXAP TUBG2
TMEM86B EIF5A CTNNA1 CCDC18 DOCK5 EPDR1 IFI27L1 AKR1C3 F8A3 STK17B FOXO1 SVIP NAPB BCL11A SLC9B2 IMPA2 PLEKHH3 MACROH2A1 SLC25A15 TNXB APOL1 FMNL3 IFI27L2 HAGH KIAA0930
SCARB2 ARHGEF37 CCDC32 MFSD6 FAM13A CHST12 KLHDC8A HLA-DRB4 CA2 IFI44 CTDSPL TUBB2A RNASE2 TRIB3 LYST GUK1 SLC22A4 AKR1C2 GCLM VEGFA SANBR RNASE3 YPEL4 MICALL1 HP1BP3
GLIPR2 PKD2 JAZF1 H1-5 HDC TPM1 SPTLC2 SLC50A1 AKR1C4 CREBRF SACK1D HBD MS4A2 PACSIN2 PPDPF ZMIZ1 SLC46A3 NT5M TNS1 CPEB1 SMOX PNP CPLANE1 MORC3 CA1
CDR2 CYSLTR2 PEAR1 HLA-DRB5 FAM133B REC8 PRC1 F8A1 STK32B FBXO9 PDZK1IP1 F8A2 PLSCR4 OPTN NPL MOSPD1 SERPINE2 TNXA CR1 GFOD1 POLE2 ATP7B IRS2 ACSL1 CDKN2C
FCGR2A MARCHF8 SLC14A1 FAS RHCE STXBP1 RIMKLB SOX6 CD36 MMD HECTD4 EIF5AL1 AKR1C1 RADX MCUR1 CCDC14 SLC18A2 MSRB3 CPEB4 RIPOR1 TCEA1 MINDY3 MAP7 RAB11FIP3 RANBP10
AQP3 MAP2K2 MBOAT2 PPP1R9B NDFIP1 TSPO NUDT4 FHDC1 HACD1 HLA-DRB1 RNF217 A4GALT TSPO2 IFITM3 LRP1 SYBU LGALS3 TAB3 ZDHHC2 CAPS2 GAS2L3 ZNF462 SLC22A23 CNNM2 PHLPP2
CPEB2 BCL2L1 RNF144A TACC1 PAQR9 KIF26A SELENOP SAMD9L

Gene set: PMC6120446-peerj-06-5527-s009.xlsx-AB up-regulated-Symbol
Study: PMC6120446
